microRNA set: growth factor receptor binding
Species: Mus musculus
Database: miEAA, miRPathDB GO Molecular function mature

microRNAs (1):
- mmu-miR-33-5p
